CEBPB
Homo sapiens, Harmonizome dataset JASPAR Predicted Transcription Factor Targets

CCAAT/enhancer binding protein (C/EBP), beta. This intronless gene encodes a transcription factor that contains a basic leucine zipper (bZIP) domain. The encoded protein functions as a homodimer but can also form heterodimers with CCAAT/enhancer-binding proteins alpha, delta, and gamma. Activity of this protein is important in the regulation of genes involved in immune and inflammatory responses, among other processes. The use of alternative in-frame AUG start codons results in multiple protein isoforms, each with distinct biological functions. [provided by RefSeq, Oct 2013] (NCBI Entrez Gene Database, 1051)

Link: http://www.ncbi.nlm.nih.gov/gene/1051
Set type: transcription factor
Association: target gene-transcription factor associations predicted using known transcription factor binding site motifs
Measurement: association by computational motif search

Genes (1408):
TPRA1, KLK9, TMPRSS11BNL, DENND3, AP1G1, CST6, LIMA1, HMGB1, DHCR24, PIRT, LYZL4, FCHO1, ZNF26, NCEH1, NOS1, PTK2B, SEC22C, ANKRD24, ISX, COPS3, RIOX2, NDRG4, CSNK1G3, SLC19A2, OAS2,
MKKS, CLNS1A, CSH2, RAB3B, SCD5, SOD2, TMEM131, GNPTAB, TLDC2, KLHL12, COTL1, NT5C1B-RDH14, EPN2, NUTM2F, CHST8, KIR2DL4, SYNGAP1, ZNF740, DES, CNGA1, IL36G, TCF24, ABHD2, CIMAP2, KRTDAP,
PDZD11, GTPBP4, SLURP1, FBXO3, MGAM, MYO1C, LENG8, MAFG, MS4A12, CREB5, PRRT1, CEP120, AKR7A2, ROBO1, UBE2K, NRK, KANK1, ENDOU, UNC93B1, GALNT10, MAGI1, UGT2B7, DOCK7, CDIP1, MYBPC1,
SUN2, ZNF260, PLEKHJ1, NLRP12, MRTFA, MBD3L3, HAUS4, SRPK3, RASA4, COL16A1, TOX2, PARP10, ARHGDIG, C1RL, ANGPT1, PPP4R1, DIRAS1, PCDH1, TMEM40, PAG1, LCA5L, SCOC, OBSL1, SCARA5, PAQR4,
KCNA1, H2AC16, ADAD1, GABBR2, DMD, ELF4, MAP7, CHODL, FMR1NB, KRT8, RD3, PSMB2, SPATA32, KY, PCDHA2, PCP4L1, PTP4A2, PLS1, ATP6V0A2, ACAN, ANAPC5, RNF123, BLVRA, ANAPC7, MDC1,
ARMC3, EIF4E1B, CAPN2, COL6A1, GPR179, GRPR, C1orf115, TNNI3, CSHL1, CLDND2, CYRIA, XYLT1, WNT9A, CPLANE2, SLCO2B1, DLG4, TECR, OSBPL2, ICAM2, MTMR2, LCN10, STK40, ASB11, AHCYL1, GRM8,
TTN, CGAS, SLC50A1, CEP135, PTPN6, FOXD4L6, CFAP69, ZGRF1, MTREX, CERS4, TMEM212, SETBP1, JOSD2, TBATA, MSMO1, CDC14B, MYL10, UBE2E3, CRYGC, FGF1, MBD3L4, ERCC1, ZNF134, MOV10L1, CD1D,
TSC22D1, CSGALNACT1, LILRA6, PXMP4, SLC12A6, HTN1, SNX30, POGZ, NLRP4, KRTAP1-3, ALPI, SGCB, WBP11, RPS6KC1, COQ4, ZNF43, H2AX, PPP1R27, DNAJC7, C6orf47, LFNG, NME1, TFF3, SLX1B, TEKT3,
RIMKLA, WDR90, ARMC2, KLC4, KLHDC4, LTB, GKN1, CHST14, SLC11A2, LIN28A, PRUNE1, CREB3, EFNA3, HSPB6, SRRM2, KLK13, PRB3, TMEM39B, PHF3, ARRB2, CSH1, KRTAP9-4, HLA-G, DEGS2, CGGBP1,
SH3TC2, SLTM, PRKAG3, LRRN1, PTPRR, DCTN3, CCDC12, IGSF5, NTNG1, GSTT2B, SMYD1, GSTK1, SPPL2B, TMEM130, YIPF5, AMBN, C14orf39, RIMS1, CEP164, CCDC152, MR1, RASIP1, GPKOW, NGRN, GCNT1,
PLCXD3, PRSS3, OR9Q1, TMEM54, MKLN1, HTN3, TOMM40L, NPTN, SCAND1, GCA, RAD54L2, PSMD9, GPX4, ADRA1A, IL21R, LTBP3, ZBTB46, ZNF441, PIWIL3, DNAH11, HRH1, TRPM6, DCDC1, SMC1B, MTRES1,
CDHR2, DTNA, SF3B3, PGS1, ARHGAP22, NFIA, NME1-NME2, SRXN1, GLYATL2, TGFBR2, RANBP17, NPM1, IRAK3, CD36, PRR7, MED18, SIGLEC9, KIFAP3, C19orf53, TRIM54, CIMAP1A, EPDR1, JADE3, TSPAN2, SMARCB1,
ESPNL, MSANTD3, CTSE, CD247, RAB3IL1, SLC35B1, BTBD1, F2, CD14, SPRR3, TUBB3, PTPRO, SPATC1L, EGFL8, MSTO1, ARPIN, EYA1, ACADVL, CIAO2A, MED28, TSC22D2, RASSF1, ZNF3, NCF1, FCRL2,
FRMD3, USP6, ST6GALNAC1, SPACA4, SMG9, CYTIP, DDX19A, ALPP, PRSS22, CNTF, CLDND1, CRTAP, SLAMF8, NCAPH2, RFFL, ZMYND19, MMP9, PLEKHA4, KRTAP9-9, CSE1L, CWC22, PCMT1, MAGEA2B, AKAP12, ZNF138,
EPHA5, CLNK, FSCN3, PCDH11Y, DNAH1, ACVRL1, SEMA4A, CEP131, FCGBP, ACLY, CDHR4, PLG, MYO6, ZNF133, CSDC2, LRRN3, TBC1D25, MARK1, CLUH, ETS1, APOA5, NLGN2, CRYBB3, IQCN, ZFYVE1,
ZNF567, STRA6, PDE2A, LINC02694, ZC3H18, CSF1, RANGRF, CDRT4, HLA-E, VTI1A, C17orf58, GPC6, LHX8, VSX2, KEAP1, HTR7, ARAP3, AQP12A, KLK14, MIDN, FBXO17, COPS8, SMYD3, FLACC1, TEX47,
TNFSF10, CCDC22, EPHB1, AGAP4, BMPR2, LDHA, FLRT2, ADGRG5, CYP39A1, MAGEB18, KLHL6, APOA2, PLEKHG5, TMUB2, FUCA2, TALDO1, DCHS2, MYOM3, RGP1, COX6A1, LINC01588, GPR34, MT1B, ZMIZ2, COMMD6,
DACT1, TRIM38, FUCA1, PSAP, PAPPA2, CBX3, LORICRIN, TRMT2B, AMIGO2, ZMYND15, GCSH, HPX, DOK3, NT5DC3, FLNC, LOC286238, HAS1, FAM50A, PLAU, CYP2C9, SPAG11B, PRPF18, CST8, ORMDL1, LTC4S,
SIRT6, COL22A1, CASP14, DISC1, ASAP2, HAVCR1, ECT2, LILRB3, ADCK5, INMT, SRRM5, KIAA1671, KCNMB4, PCNT, TMEM237, PRXL2C, MUC13, DEFB118, MRPS6, TMEM179B, HOXA10, GABRR1, CDK7, MYC, GSTO1,
RTKN, SYNGR1, SLC15A1, HSPB3, ZNF335, BRSK1, PCDH17, PLEC, UBE2L6, PIPOX, CCR1, PSTPIP1, EIF5, CXCL14, EPB41, MAP1LC3B2, MDM2, CNBD1, FLI1, PRAMEF4, ZPLD1, EGF, GRM6, ATXN7L3B, FBLN2,
MCM4, TNFRSF4, CLEC12A, ITPK1, NEU1, SERP2, PTPRN2, ETS2, SPRR2F, ZBTB47, ROCK2, PRR5, WDR81, SCYL3, NHLRC2, HMBS, AP3S1, PLA2G4F, FGL1, XDH, CCN1, CHRNA9, SH2D5, COX8A, PHF10,
CARD14, SIGLEC10, ALPL, IBA57, TP53TG5, FAT2, NIT1, TMED9, ESRRA, CREBBP, TMLHE, PLEKHA7, AKR1B15, SLC38A3, RGS3, SLC41A2, RBM25, YTHDF3, MRPS30, MUC2, MBTPS1, USP42, MRPS11, QSOX1, MYO15A,
AGER, SOCS3, STK33, PRMT2, IGLL5, PCDH11X, KRT16, SLC28A3, TTK, NOSIP, PTPRB, ABCA10, NDST3, LCNL1, LRTM2, ALDH1A2, GCOM1, AQP12B, MLLT11, KIF9, EML3, ACACB, GK, CGRRF1, DPEP1,
NMT1, REG3G, INO80B, PIGS, KRT13, METTL14, RABL3, LPCAT2, KCNJ15, ZBTB7C, SERPINA3, NSMCE1, BMP8A, B4GALT5, TMEM51, ERI1, PI4KB, GAK, VCX3A, NHERF1, ZNF655, AARS1, TVP23A, TRIB2, GLI3,
SCIN, GTF2H1, GNRH1, PTGR2, DCLRE1C, C2orf78, AP3D1, DKC1, TMEM92, PIM3, KRT18, FABP3, BCS1L, EDN2, PLAAT1, BAIAP3, HAUS2, NKAPD1, KLHL13, SQSTM1, GPA33, PLEKHG2, RAB35, CFLAR, NLRC3,
EMP1, RNASEK, DNAJC6, ZNF597, VAV3, DENND1C, ATG16L2, SFTPC, ATP2B2, KLHL24, RCC1, SPAG1, LCE2D, LIMS3, LMOD3, RAB39A, RAB20, TFEB, TRAPPC3, ZNF689, MYO16, KDM3B, NUTM2G, CCNJL, TCP11L2,
CARD16, LOC391322, CHP2, MRAP2, SERPINB2, OTUD4, SEMA3F, TRIP6, PRICKLE2, GPATCH2, SLC2A12, RTKN2, TPSD1, RUSC2, SRPK1, HTR3A, TIMP3, ZNF433, HEPH, PLEKHH3, DGCR6, GHRH, IL34, VIM, ORMDL3,
STOML2, LZTS1, MEFV, ZFYVE27, RGR, CCDC60, ZNF546, ELF5, PAX2, BRCA1, UGT2B4, PRKAG2, CLDN14, MC1R, SMNDC1, ALDH3A1, ANKRD46, ZNF444, PABIR3, WDR53, PEX5, AMPH, ATAD3A, WNT16, NECTIN2,
SPRR2A, SEC61B, TOP1MT, JUNB, GABRA3, ZNF219, ABCA13, CUTA, DCLRE1B, ADAMTSL2, CPXM2, IRAK1, PTH1R, CAGE1, ITPKC, NEBL, MYO9B, STATH, MANEAL, RUNX3, PLEKHF1, STK25, MAJIN, ABL2, LGALS12,
PTPN9, HK1, DLEU7, GSTA4, SLAMF9, MUC17, RPS6KA4, RFX4, SPRY3, PLGLB1, ADTRP, HPS3, DDX3X, MUC20, GARIN5A, PPIL3, PPM1M, LAMB3, SLC9B1, CLEC7A, CD226, GTPBP2, YPEL1, OR4M2, RDH13,
LDHAL6A, ANK3, GLDC, NT5C1B, PKIG, ACTMAP, SLC8A3, VN1R2, CREM, ADAM18, KISS1, PCDHGA11, PRAMEF11, PKP3, ADD3, PGLYRP1, TYROBP, PNMA5, CDCA7, SERPINA1, TBCE, SLC5A3, TYK2, SHC1, CD109,
VIT, SLX1A, TTC9, IFRD1, KHDC4, SMDT1, PPP2R5B, KEL, ACKR1, BLCAP, COIL, USP48, CTSW, TNFSF11, ANAPC15, UPP2, RASSF8, TNFAIP8, TSPAN5, XAGE3, FRG1, YPEL5, CCDC141, LIF, TP53AIP1,
MRC1, SORD, HSD17B2, CCIN, WDR93, CFTR, LZTS2, AHSG, CPOX, GAS2L3, TNFSF9, SLC4A1, SP140L, MYL2, DTHD1, EPS8L1, ZAP70, ENPP1, CDC27, SNTN, SPATA2, TRIM16L, ORC5, TTLL4, CHLSN,
GTF2IRD1, IL31, EBAG9, SS18L1, AMMECR1, ANK1, TCEA2, PRLR, PADI3, BHLHE40, DCAF6, SYBU, LPIN3, TRAPPC10, SHTN1, HS3ST5, SLC25A22, ADPRHL1, HIGD1B, BTBD18, DLC1, STRADA, LENEP, KIAA1755, INF2,
CNNM4, PGLYRP2, NRXN3, PPT2, INSL3, NRL, FBXL22, SOX12, SMOX, NXT2, LRRK2, SPOCK2, DNAJC11, ZNF92, TEX35, SPEM2, PMFBP1, RUNX1T1, PLGLB2, EML6, MALT1, DPYD, TMEM67, HCLS1, TSPAN15,
SPATA31D4, PTTG1, QTMAN, CENPM, SPOCK1, KLHL29, SRMS, NDUFA9, TOR4A, CNST, SRSF2, USP8, PRAMEF9, TTC31, BANF2, MYG1, NFKBIE, UBA3, CCDC198, HSD17B3, PRR22, HBP1, CDH1, ADM, RAB18,
C19orf33, THOC6, LY6K, GALK2, GAL3ST1, AP5M1, SLC9A8, KCNV2, MAB21L4, RIOK1, TMEM119, USP51, RAD51AP2, ZNF215, C1orf122, ZGLP1, CELF1, SEL1L2, MICAL3, LBP, RHPN2, KLHDC3, NPS, RPP14, MINDY1,
SEC22A, ZNF331, TRPV4, LEPR, VANGL1, ZNF513, SIGMAR1, AQP2, TWF2, PDZD4, LIMK2, ANKAR, NEU4, ZC4H2, ANKS1B, ALDH5A1, ADAM30, PIP5KL1, KRTAP3-2, HJV, GLUL, HPS1, SOCS7, LARP1B, POFUT3,
NIPAL4, BPNT2, TTC38, ETV5, MYBPH, ARID5B, COX11, PGAP6, ITGA2, KCNN3, NKIRAS2, IVL, PLCD1, SLC12A5, GPRC5C, ACYP1, FTSJ3, NKAIN2, CCT8, COL25A1, ZYX, CELF6, CLTRN, UCKL1, ZNF564,
CHRNA6, SLC35E4, NOVA1, TSPAN17, EHD2, RCCD1, TMEM132A, VEGFD, SCAPER, IGFL3, ALYREF, SCRT2, SF3A2, WWOX, ANKRD11, USO1, PDE6B, ARAP2, NPEPL1, MBD3L5, FOXD4L1, FRG2, SMAD3, FAM25A, BBOX1,
G0S2, IQCF1, PAQR8, CAMK4, ALCAM, EGR2, MICAL2, FKBP8, MRPL2, RPL13A, ZNF10, EXOC2, VASP, MTHFD2L, TRIM17, LHPP, TMEM91, TRPV3, PFKFB3, PRNP, ZFAND2A, AUTS2, HRCT1, BCL9L, DPF1,
THOC1, ALDH7A1, TTC9B, RHOC, WDR44, FOXA1, SLC7A2, CPA6, MOB2, SASH1, MARVELD2, ACSL5, CRYL1, REST, TGFBR3, ADGRG6, S100A14, NAA60, NDRG1, RAB3IP, B3GALT5, RAB13, AQP4, HDAC3, DNMBP,
IFI30, SLC8A1, GLO1, NOSTRIN, TP53I11, PRCD, WEE2, CEACAM19, EIF4E3, RAB5IF, APOBEC1, MAP2K3, CLEC2D, SPINK9, MYADML2, PYCR1, TMEM14EP, OSMR, TREM1, EID2B, ATP1A4, CRYGS, SFN, PRKAG1, TINAGL1,
SLC39A13, RPS13, SLC75A1, TMEM53, TUBGCP3, ARHGAP8, DDX39B, HYCC2, NHSL1, KRTAP9-3, CHCHD3, OR51B2, ACY1, RIPOR2, LEPROT, CHST7, EDEM2, MSRB1, RTN4R, IL32, AFG3L2, TMEM175, KRT32, GNPDA1, STXBP4,
STAC, CATSPER2, SELENOI, RHBDF1, KIAA1549L, TTC22, MZB1, MAL2, ZBTB40, TEX38, RAB36, SMCO2, SLCO5A1, MPIG6B, ITGB4, RSRC2, XAGE2, DDR2, DYNLT2B, MRPL15, PRAMEF15, KRTAP9-8, DDAH1, IL20RB, GRAMD1A,
ASCC2, TBX6, ACTL10, KIAA1614, CCNQ, GPD2, SGK3, PXDC1, FLOT2, FSCN1, RPLP1, IL11, MROH8, JKAMP, PGAP1, HIPK1, SEMA6C, INO80E, BDP1, ZSWIM4, ALPK3, SLC12A7, PHLDB3, BBS2, CRYBA2,
THSD7A, ELF3, KRTAP11-1, ACSL3, OSGEP, TIGAR, KLC1, PARVG, SNX1, BLTP2, C1orf54, B3GALT1, PRRT4, MRGPRX1, WDFY3, CDK16, ERICH5, ACOT2, PLAUR, DGKD, PHB2, CEP112, SCG3, TCF4, CDH7,
ABCF3, BMP15, ATG9B, CYP11A1, IFT88, N4BP3, ZNRF2, CES5A, KLHL21, AR, CLCF1, ARPIN-AP3S2, GPD1L, HMGB4, EIF4A2, CLCA1, GAPDH, MRGPRX4, ALMS1, MPL, ZNF587, AIRE, SAXO1, MFAP2, SFTPB,
PTMS, ESR2, MLKL, MAP7D1, MTIF3, GPR183, GAA, GPBAR1, PBRM1, APCDD1L, RIPOR1, ZNF827, COQ8B, PROSER3, TP53, MEDAG, PMP22, TRMT10A, PRAF2, TAF5L, ITGA9, ACBD4, TACSTD2, ZPBP2, RPIA,
STEAP2, OVGP1, LIPA, CPD, XIRP1, PDGFD, PLS3, ELL, STON1-GTF2A1L, SCIMP, RPL23, VAV1, EZH1, RND1, NEDD4, ZNF507, DSC2, KCNH7, PRMT7, ZNF860, RNF180, ACAD11, FGL2, SLC51A, RBM4B,
PTPRU, TLX2, LILRA5, NAP1L3, ACCSL, RRAS2, ITGAX, GNAS, FCRL4, CDKN2D, SNRPA, BBS4, SLC9A9, MIOX, RASAL3, CCSER2, SLC14A1, VPS13D, GSPT1, TGM1, BCR, ROBO4, CORO2B, CHN2, SSBP4,
PRX, CCR7, ARB2A, HCP5, SPPL2A, SPRED2, SPATA31D3, MED25, TTC12, TUBA4A, ERAP1, EPHA8, DGKG, IFTAP, ZNF678, TNFAIP6, SLC24A4, DOCK8, LMTK2, ZBTB17, SDHB, SLC16A6, DCAF7, STN1, PHYKPL,
NLRP3, FOXD4, S1PR4, GRM4, CD3G, MRPL3, FBXO44, HES2, IFIT3, WNT10B, CLDN3, MFSD12, C2CD4D, DPP4, SMPDL3A, IP6K2, DDX27, NPC1L1, NCOA3, TM6SF2, MICU1, INAVA, CNTN6, SH3BP5, UEVLD,
LYPD3, MYH7, LAYN, YBX1, NDUFB6, DUSP23, MPHOSPH10, ERLIN1, BSDC1, CLPS, TSLP, EPS15, RALGAPA2, GH1, C5orf15, SPSB2, HCN1, EMC4, FOXL2, KIF19, FAM178B, XPO7, CBL, EVI5, KCNE1,
HDHD3, POU5F1B, GPR161, SLC25A4, AGRP, MCF2L, MLH1, ALG2, PTPN3, GNAT2, SMAP2, TMPRSS15, TMEM41B, MAGEE2, ERC2, SCG2, OVCA2, RSPH3, STK36, GABRB2, XKRY, PTPRD, DEFB4A, HOXA11, ANKRD44,
SLC25A26, CLIC2, ZFP62, NINJ1, DYNC1H1, GINS1, GRIK5, PSAPL1, NBL1, WDR36, PRDM1, LAMA3, KCNJ16, JPT1, CAMK2A, TCTN1, FAM111A, XKRYP7, RAB4A, SEL1L3, HGFAC, PRMT2IP, ADO, COX6B2, GJD4,
MRGPRF, LSM14A, MRPL47, ARSG, CA9, KANK3, SPATA45, IRX1
